Cell type: Primordial germ cell, Primordial germ
Species: Mus musculus
Database: CellMarker 2.0
Cell Ontology: CL:0000670
Papers: Molecular recording of mammalian embryogenesis. Nature 2019 (PMID 31086336)
Tissue: Primordial germ
Condition: normal

Marker genes (3):
- Pou5f1 (POU domain, class 5, transcription factor 1): experiment (PMID 31086336)
- Dappa3: experiment (PMID 31086336)
- Klf5 (Kruppel-like transcription factor 5): experiment (PMID 31086336)
